Gene set: PMC6345883-41598 2018 37397 MOESM10 ESM.xlsx-AR D0 VS D7 WO B29 TRANS-Gene Name AR
Species: Homo sapiens
Database: Enrichr library Rummagene transcription factors
Study: PMC6345883
Set type: gene sets mined from supplementary tables of open-access papers
Resource: https://rummagene.com/

Genes (397):
A2M, ACAA2, ACADS, ACAT1, ACOT11, ACSF2, ACTB, ACTG1, ACTN4, AGPAT2, AHCY, AHCYL2, AK2, AKR1A1, AKR1C1, AKR1C2, AKR1C3, AKR1C4, ALDH1A1, ALDOA, ANKRD44, ANXA1, ANXA2, ANXA2P2, ANXA8,
ANXA8L1, AQP3, AQP5, ARF1, ARPC2, ATF4, ATP1A1, ATP1B3, ATP5F1A, ATP5F1B, ATP5F1C, ATP5F1D, ATP5F1E, ATP5F1EP2, ATP5IF1, ATP5MC2, ATP5MC3, ATP5MF, ATP5MG, ATP5MGL, ATP5PB, ATP5PD, ATP5PF, ATP6V0C, B2M,
BDH1, BLVRB, BNIP3L, BNIPL, BSG, BTF3, CA1, CA12, CALR, CAP1, CAPNS1, CCT3, CD74, CD9, CFL1, CHCHD10, CKB, CLCA2, CLDN4, CLTB, CMBL, COX14, COX4I1, COX5A, COX5B,
COX6A1, COX6B1, COX6C, COX7A2, COX7A2P2, COX7B, COX7C, CSTB, CWC25, CYC1, CYCS, DAPL1, DSC2, DSG3, DSP, DSTN, DYNLL1, ECHS1, ECM1, EEF1A1, EEF1A1P5, EEF1B2, EEF1G, EEF2, EIF1,
EIF3E, EIF3K, EIF4A1, EIF4B, EIF5A, EIF5AL1, EIF6, ENDOU, ENSA, ETFB, ETFDH, ETHE1, FABP5, FABP5P3, FAM162A, FAU, FBLN2, FKBP4, FTH1, FTL, FXYD3, GAPDH, GJA1, GJB2, GLRX,
GPI, GSR, GSTA1, GSTA2, GSTA3, GSTA5, H3-3A, H3-5, HADH, HDGF, HMGCL, HMGCS2, HNRNPA1, HNRNPA1L2, HNRNPA1L3, HNRNPA2B1, HNRNPH1, HSD17B13, HSP90AA1, HSP90AA4P, HSP90B1, HSP90B2P, HSPA1A, HSPA5, HSPA8,
HSPA9, HSPB1, HSPE1, IDH1, IL36A, ITM2B, IVL, JUP, KARS1, KRT14, KRT15, KRT16, KRT17, KRT5, KRT6A, KRT6B, KRT6C, KRT78, KRT8, LDHA, LMNA, LMO4, LRFN3, LY6G6C, LYPD1,
LYPD3, MCL1, MDH2, MFGE8, MGST1, MGST3, MT-ATP6, MT-ATP8, MT-CO1, MT-CO2, MT-CO3, MT-CYB, MT-ND1, MT-ND2, MT-ND3, MT-ND4, MT-ND4L, MT-ND5, MT-ND6, MYL6, MYL9, NACA, NDUFA10, NDUFA3, NDUFB3,
NDUFS2, NDUFS5, NHERF1, NME1-NME2, NME2, NME2P1, OAZ1, P4HB, PABPC1, PABPC3, PAQR6, PAX9, PCBP2, PERP, PFDN5, PFN1, PHB2, PITX1, PKP1, PLEKHG1, PLEKHH2, PLP2, PMVK, PNP, PPIA,
PPIB, PRDX1, PRDX2, PRDX5, PRDX6, PSMB4, PTMA, PYGO1, QSOX1, RAB11A, RAB25, RAC1, RACK1, RHOA, RPL10A, RPL11, RPL12, RPL13, RPL13A, RPL14, RPL15, RPL17, RPL18, RPL18A, RPL19,
RPL21, RPL23, RPL23A, RPL24, RPL26, RPL26L1, RPL27, RPL27A, RPL28, RPL29, RPL3, RPL30, RPL31, RPL32, RPL34, RPL35A, RPL36, RPL36A, RPL37, RPL37A, RPL37AP8, RPL38, RPL39, RPL4, RPL5,
RPL6, RPL7, RPL7A, RPL8, RPL9, RPLP0, RPLP0P6, RPLP1, RPLP2, RPS10, RPS11, RPS12, RPS13, RPS14, RPS15, RPS15A, RPS16, RPS17, RPS18, RPS19, RPS2, RPS20, RPS21, RPS23, RPS24,
RPS25, RPS26, RPS26P11, RPS27, RPS27A, RPS28, RPS29, RPS3, RPS3A, RPS4X, RPS5, RPS6, RPS7, RPS8, RPS9, RPSA, RPSA2, RUNDC1, S100A10, S100A11, S100A2, S100A4, S100A8, S100A9, SDHB,
SDHC, SELENBP1, SELENOW, SERBP1, SERPINB3, SERPINB4, SFN, SLC16A1, SLC25A3, SNRPG, SNRPGP15, SOCS7, SPINK5, SPINT2, SPRR3, SPTBN4, SQOR, SSR2, SSR4, ST6GALNAC2, SUCLG1, SULT1A1, SULT1A2, SULT1A3, SULT1A4,
TACSTD2, TAGLN2, TAX1BP3, TGM1, TGM3, TMA7, TMA7B, TMBIM6, TMEM79, TMSB10, TMSB4X, TPI1, TPM4, TPMT, TPT1, TPT1P8, TRIM52, TST, TUBA1A, TUBA1B, TUBA1C, TUBA4A, TUBB4B, TUFM, TXN2,
TXNIP, UBA52, UBB, UBC, UGT1A1, UNC13B, UQCR10, UQCRB, UQCRC1, UQCRC2, UQCRFS1, UQCRFS1P1, UQCRH, UQCRHL, VDAC1, YBX1, YWHAE, ZBTB7B, ZFYVE26, ZNF266, ZNF561, ZNF562
